microRNA: gga-miR-1811
Species: Gallus gallus
Database: miRDB v6.0
Method: targets predicted by MirTarget, scored from 50 to 100; a score above 80 is most likely real

Predicted targets, score 80 to 90 (126):
LDLRAD4, PCDH7, RNF38, G3BP2, RCL1, CCNJL, HIPK3, SLC13A4, FCHO2, PPP1R16B, UPF2, CHKA, PDZD8, PIK3R3, GNA12, OSBPL8, PARD6G, TESK2, XKR6, AZIN1, FAM20C, FAM155A, CALD1, SRP9, ADAMTS3,
SCN8A, SELENOK, LOC121106449, GCG, NPY6R, ALDH1A2, GRM5, AFF3, PANK3, TPPP, PACSIN3, CSMD2, SGMS2, EXOC5, CCNC, RBM27, APH1B, CP, PPIC, SLC24A3, DCP1A, CADM2, EZH2, ELK4, CA8,
PRKAR2B, SLTM, SACS, JUN, BSDC1, NMNAT1, LRATD1, FAM135A, STXBP6, EIF4G2, FBXW7, SEMA3A, ZMAT4, LRCH1, SLC6A1, ARPC2, LOC418927, CSMD1, N4BP2, SLC35E1, ZFYVE1, IBTK, COL4A5, PTPRO, MLANA,
DAAM1, GPR180, PAPD7, VSTM2A, CAMK1D, C2CD5, OTUD6A, GRK5, ZNF827, CHGA, FAM117B, RNF166, ARL6, ITGA8, ERGIC2, GRID2, PAIP1, SH3PXD2A, TRMT1L, DPP10, FHIP2A, LIMO1, IL9, PRKAG2, ATP6V1B2,
KCND2, PCOLCE2, UBE2W, GABRA4, HMBOX1, TMEM33, TECPR1, SMAD5, TECRL2, GIT2, SRPRA, CALN1, ADAMTSL3, CDKL5, BCL9, DMXL1, TAF5L, SYNJ1, SLC17A5, CYTH3, RORA, GRHL1, SDC1, ZNF521, MINDY3,
IL34

Predicted targets, score 90 to 100 (72):
- AGO3 (argonaute 3, RISC catalytic component)
- ARRDC4 (arrestin domain containing 4)
- ASRGL1 (asparaginase like 1)
- ATG14 (autophagy related 14)
- BLTP1 (bridge-like lipid transfer protein family member 1bridge-like lipid transfer protein family member 1)
- BTG2 (BTG anti-proliferation factor 2)
- CAPN6 (calpain 6)
- CBLN3 (cerebellin 3 precursor)
- CCDC93 (coiled-coil domain containing 93)
- CELA2A (chymotrypsin like elastase family member 2A)
- CLCC1 (chloride channel CLIC like 1)
- COX10 (COX10, heme A:farnesyltransferase cytochrome c oxidase assembly factor)
- CPEB3 (cytoplasmic polyadenylation element binding protein 3)
- CPLX1 (complexin 1)
- CYP4V2 (cytochrome P450 family 4 subfamily V member 2)
- DCLK2 (doublecortin like kinase 2)
- DOCK9 (dedicator of cytokinesis 9)
- EPS8 (epidermal growth factor receptor pathway substrate 8)
- F5 (coagulation factor V)
- FBXL17 (F-box and leucine rich repeat protein 17)
- FOXN2 (forkhead box N2)
- FOXN3 (forkhead box N3)
- GABRG1 (gamma-aminobutyric acid type A receptor gamma1 subunit)
- GRIA1 (glutamate ionotropic receptor AMPA type subunit 1)
- IMPG2 (interphotoreceptor matrix proteoglycan 2)
- ISM2 (isthmin 2)
- ITPR1 (inositol 1,4,5-trisphosphate receptor type 1)
- KCTD7 (potassium channel tetramerization domain containing 7)
- KLF4 (Kruppel like factor 4)
- KRAS (KRAS proto-oncogene, GTPase)
- LCOR (ligand dependent nuclear receptor corepressor)
- LIMCH1 (LIM and calponin homology domains 1)
- LOC107049580 (bolA-like protein 1)
- LONRF3 (LON peptidase N-terminal domain and ring finger 3)
- MAN2A1 (mannosidase alpha class 2A member 1)
- MAP2K4 (mitogen-activated protein kinase kinase 4)
- MGLL (monoglyceride lipase)
- MLLT10 (myeloid/lymphoid or mixed-lineage leukemia; translocated to, 10)
- MMP16 (matrix metallopeptidase 16)
- MTF2 (metal response element binding transcription factor 2)
- MUL1 (mitochondrial E3 ubiquitin protein ligase 1)
- NAV3 (neuron navigator 3)
- NPC1 (NPC intracellular cholesterol transporter 1)
- PCMTD1 (protein-L-isoaspartate (D-aspartate) O-methyltransferase domain containing 1)
- PHF3 (PHD finger protein 3)
- PITPNM2 (phosphatidylinositol transfer protein membrane associated 2)
- PLEKHB2 (pleckstrin homology domain containing B2)
- POLK (DNA polymerase kappa)
- PPIP5K2 (diphosphoinositol pentakisphosphate kinase 2)
- PPP2R3A (protein phosphatase 2 regulatory subunit B''alpha)
- RAB3C (RAB3C, member RAS oncogene family)
- RBFOX1 (RNA binding fox-1 homolog 1)
- RBPJ (recombination signal binding protein for immunoglobulin kappa J region)
- ROCK2 (Rho associated coiled-coil containing protein kinase 2)
- SEH1L (SEH1 like nucleoporin)
- SERPINF1 (serpin family F member 1)
- SLC12A2 (solute carrier family 12 member 2)
- SLC26A4 (solute carrier family 26 member 4)
- SLC45A4 (solute carrier family 45 member 4)
- SMURF1 (SMAD specific E3 ubiquitin protein ligase 1)
- SSBP2 (single stranded DNA binding protein 2)
- SSFA2 (sperm specific antigen 2)
- ST6GAL2 (ST6 beta-galactoside alpha-2,6-sialyltransferase 2)
- TAF2 (TATA-box binding protein associated factor 2)
- TBC1D12 (TBC1 domain family member 12)
- TNFRSF1A (TNF receptor superfamily member 1A)
- TRIP12 (thyroid hormone receptor interactor 12)
- USP28 (ubiquitin specific peptidase 28)
- WDR48 (WD repeat domain 48)
- ZBTB18 (zinc finger and BTB domain containing 18)
- ZNF385D (zinc finger protein 385D)
- ZNF654 (zinc finger protein 654)

Transcript models since retired from RefSeq, score 80 or more (142):
- XM_015278178
- XM_015293756
- XM_015290721
- XM_015293739
- XM_015277214
- XM_015290722
- XM_015276970
- XM_015288799
- XM_015296439
- XM_015288813
- XM_015278177
- XM_015279789
- XM_015278174
- XM_015278889
- XM_015287740
- XM_015287794
- XM_415449
- XM_015275148
- XM_015288839
- XM_015284851
- XM_015275146
- XM_004937723
- XM_015288805
- XM_015285145
- XM_015282980
- XM_004940143
- XM_015297602
- XM_004937722
- XM_015300047
- XM_004945994
- XM_001235109
- XM_015281895
- XM_015297646
- XM_015295993
- XM_015297661
- XM_015290726
- XM_015297628
- XM_015297607
- XM_415406
- XM_015279794
- XM_004945922
- XM_015284847
- XM_001233226
- XM_015293972
- XM_015278533
- XM_015290725
- XM_015289832
- XM_015278903
- XM_015291720
- XM_015297639
- XM_015297617
- XM_015277216
- XM_015297663
- XM_015297657
- XM_015288794
- XM_015293738
- XM_015277524
- XM_015299507
- XM_015284909
- XM_015300049
- XM_015280438
- XM_015297596
- XM_004945923
- XM_015291670
- XM_004936599
- XM_004939384
- XM_004935722
- XM_015285126
- XM_015283121
- XM_015282021
- XM_015285552
- XM_015287743
- XM_015289608
- XM_015287742
- XM_015291650
- XM_015291624
- XM_015285120
- XM_015297649
- XM_015276891
- XM_015284849
- XM_015284848
- XM_015289467
- XM_003640965
- XM_015300048
- XM_015278887
- XM_015279819
- XM_015294558
- XM_015279761
- XM_015294372
- XM_015284850
- XM_015291638
- XM_015276893
- XM_004945102
- XM_004935074
- XM_004937195
- XM_015275149
- XM_015284169
- XM_015284853
- XM_015276890
- XM_015287741
- XM_015297600
- XM_015278176
- XM_004937725
- XM_015285389
- XM_015294376
- XM_015300050
- XM_015291675
- XM_004940455
- XM_015292542
- XM_015278910
- XM_015282413
- XM_015297817
- XM_004935721
- XM_004937731
- XM_015278179
- XM_015278888
- XM_015297598
- XM_015282595
- XM_015276888
- XM_015291625
- XM_015277222
- XM_015290085
- XM_015291664
- XM_015294268
- XM_015293968
- XM_015283120
- XM_015284802
- XM_015291647
- XM_004938330
- XM_015292214
- XM_015278175
- XM_015276889
- XM_015279796
- XM_015277519
- XM_015284794
- XM_015284170
- XM_015278173
- XM_015290375
- XM_015282785
- XM_015281443
- XM_015275147
- XM_015276892
